# mesenchyme of proximal genital tubercle of male

Organism: Mus musculus
Source: Alliance of Genome Resources curated wild-type expression
Aspect: anatomical structure

Genes expressed here (10):
- Igfbp2 (insulin-like growth factor binding protein 2): (TS21, RNA in situ)
- Hs3st3b1 (heparan sulfate (glucosamine) 3-O-sulfotransferase 3B1): (TS21, RNA in situ)
- Serpinb3b (serine (or cysteine) peptidase inhibitor, clade B (ovalbumin), member 3B): (TS21, RNA in situ)
- Dlx6os1 (distal-less homeobox 6, opposite strand 1): (TS21, RNA in situ)
- Cxcl14 (C-X-C motif chemokine ligand 14): (TS21, RNA in situ)
- Frzb (frizzled-related protein): (TS21, RNA in situ)
- Lef1 (lymphoid enhancer binding factor 1): (TS21, RNA in situ)
- Wif1 (Wnt inhibitory factor 1): (TS21, RNA in situ)
- Gja1 (gap junction protein, alpha 1): (TS21, RNA in situ)
- Dsc3 (desmocollin 3): (TS21, RNA in situ)

Identifier: EMAPA:31501
Parent terms: is a genital tubercle mesenchyme of male; part of proximal genital tubercle of male
